Organism: Homo sapiens
Source: miEAA, NPInter mature

microRNAs (1):
- hsa-miR-296-3p

microRNA set: RP3-399J4.1
